# negative regulation of mitochondrial calcium ion concentration

Organism: Rattus norvegicus
Source: Gene Ontology annotations
Aspect: biological process
Evidence codes: IBA biological aspect of ancestor; IDA direct assay; IMP mutant phenotype; ISO sequence orthology; ISS sequence or structural similarity

Any process that decreases the concentration of calcium ions in mitochondria.

Genes annotated directly (6):
- ENSRNOG00000066670: involved in, IBA
- Letm1 (leucine zipper and EF-hand containing transmembrane protein 1): involved in, ISS; ISO
- Micu2 (mitochondrial calcium uptake 2): involved in, ISS; ISO
- Nol3 (nucleolar protein 3): involved in, IDA PMID:23382383
- Prkce (protein kinase C, epsilon): involved in, IMP (happens during negative regulation of apoptotic process) PMID:20383739
- Slc25a27 (solute carrier family 25, member 27): involved in, IMP PMID:16775390

Identifier: GO:0051562
Synonyms: mitochondrial calcium ion concentration reduction; reduction of calcium ion concentration in mitochondria; reduction of calcium ion concentration in mitochondrion; reduction of mitochondrial calcium ion concentration
Parent terms: is a mitochondrial calcium ion homeostasis
